Organism: Homo sapiens
Source: Harmonizome dataset HMDB Metabolites of Enzymes
Set type: metabolite
Association: protein-metabolite associations by manual literature curation
Measurement: association by literature curation

Genes (42):
- ABHD4 (abhydrolase domain containing 4, N-acyl phospholipase B)
- ATP10A (ATPase phospholipid transporting 10A (putative))
- ATP10B (ATPase phospholipid transporting 10B (putative))
- ATP10D (ATPase phospholipid transporting 10D (putative))
- ATP11A (ATPase phospholipid transporting 11A)
- ATP11B (ATPase phospholipid transporting 11B (putative))
- ATP11C (ATPase phospholipid transporting 11C (ATP11C blood group))
- ATP8A1 (ATPase phospholipid transporting 8A1)
- ATP8A2 (ATPase phospholipid transporting 8A2)
- ATP8B1 (ATPase phospholipid transporting 8B1)
- ATP8B2 (ATPase phospholipid transporting 8B2)
- ATP8B3 (ATPase phospholipid transporting 8B3)
- ATP8B4 (ATPase phospholipid transporting 8B4 (putative))
- ATP9A (ATPase phospholipid transporting 9A)
- CEPT1 (choline/ethanolamine phosphotransferase 1)
- NAPEPLD (N-acyl phosphatidylethanolamine phospholipase D)
- PEBP1 (phosphatidylethanolamine binding protein 1)
- PEBP4 (phosphatidylethanolamine binding protein 4)
- PEMT (phosphatidylethanolamine N-methyltransferase)
- PISD (phosphatidylserine decarboxylase)
- PLA2G10 (phospholipase A2 group X)
- PLA2G12B (phospholipase A2 group XIIB)
- PLA2G1B (phospholipase A2 group IB)
- PLA2G2D (phospholipase A2 group IID)
- PLA2G2E (phospholipase A2 group IIE)
- PLA2G2F (phospholipase A2 group IIF)
- PLA2G3 (phospholipase A2 group III)
- PLA2G4A (phospholipase A2 group IVA)
- PLA2G4B (phospholipase A2 group IVB)
- PLA2G5 (phospholipase A2 group V)
- PLA2G6 (phospholipase A2 group VI)
- PLD1 (phospholipase D1)
- PLD2 (phospholipase D2)
- PLD3 (phospholipase D family member 3)
- PLD4 (phospholipase D family member 4)
- PLSCR1 (phospholipid scramblase 1)
- PLSCR2 (phospholipid scramblase 2)
- PLSCR3 (phospholipid scramblase 3)
- PLSCR4 (phospholipid scramblase 4)
- PLSCR5 (phospholipid scramblase family member 5)
- PLTP (phospholipid transfer protein)
- SELENOI (selenoprotein I)

Gene list: PE(22:0/P-18:0)
Link: http://www.hmdb.ca/metabolites/HMDB09511
